# GLI1 (GLI family zinc finger 1)

Organism: Homo sapiens
Source: ChEA3, ARCHS4 co-expression library
Content: the 300 genes whose expression follows the factor's most closely across public RNA-seq samples

Co-expressed genes (300):
CYP27B1, B4GALNT1, MBD6, MARS1, DCTN2, TSPAN31, CTDSP2, UBE3B, SLC26A10P, ARHGEF25, CDK4, OS9, ASB17, FATE1, ABCD1P5, ZXDC, NTN5, CBX3P9, TP53TG3C, PRKACG, METTL1, FGF6, PRDM12, SOX30, DTX3,
RBM19, STAC3, PKDCC, CHMP2A, CPZ, RRM2P2, ANKRD20A10P, SHMT2, PTENP1, OR10J3, CCDC154, FTH1P23, IGF2R, FTH1P10, MDM2, PBX2, AVIL, ZNF296, CCR3, INHBE, FRAT2, AGAP2, TRIM28, SLC66A2P1, ALPL,
XPO6, ATP5MC1P3, TNFRSF10C, PTCHD3, PHC1, RPL6P27, RSBN1L, PTCH1, HMGA1P3, CARM1, DHH, TLR6, DNMT3B, H2AX, ADGRE3, CXCR2, FGFR4, PMS2, UTF1, RPL38, GPC4, DPPA2, MNDA, ZDHHC18, FGF21,
SEPHS1, IL22RA2, ZSCAN10, ATXN2L, LRRK2, NADK, VNN2, NUP188, FOXD3, CBX3P4, VRTN, TSPAN9, CXCR1, RARA, FCGR3B, CEACAM3, GLT1D1, SLC6A6, COX5AP2, MOS, CSF3R, RCC2, MMP25, LMNB1, LRRK1,
FOXS1, PROK2, GLI2, MAGEA11, LIN28A, TLR8, PTPRJ, FPR2, SMO, SKP2, MCM5, MXD1, TEAD2, XAB2, KIF26A, DYSF, FRAT1, PLCG1, TCF3, TRIM71, CASP5, DTX1, CMTM1, HDAC1P1, CDH15,
SLC7A3, CNN2, SORL1, NCKAP5L, SMCHD1, MYO1F, CR1, VASH2, ADGRG3, SERPINA9, FZD7, EFNA2, PIK3CD, LTA4H, MAP3K3, CYP2S1, CNOT3, PIP4K2C, VASP, CNTF, KDM5C, PFKM, ATG16L2, DCAF15, CBX2,
ZFC3H1, FADD, MCL1, CSNK1D, C13orf42, ARAP1, MSH4, E2F1, PHC1P1, FAM157A, SP1, PRDM14, AKR1B1P2, ABTB1, HHLA1, HMGA1P8, NIBAN1, MAML1, ANAPC2, PODXL, MTA1, PEX12P1, TLR1, JAML, NACC1,
SSH2, SLFNL1, IGF2BP1, TFDP1, NBEAL2, HDAC7, NCF2, SLC45A4, SEC14L1, CREBBP, SNX32, POU5F1, RPL6P29, NFAM1, ABCC12, KANK2, DDIT3, CAD, KMT2B, CNNM3, CASP12, PITX3, FUS, MAP3K12, KRT18P3,
LMNB2, DHX34, FOXL2, WNT3A, P2RY13, LILRB3, CNMD, ARAP3, MEN1, RPS7, STAT6, FPR1, IFNL3, HCG27, NCLN, MGAM, KPNB1, NAMPT, UBTF, GML, CSNK1G2, TRANK1, ILF3, CICP14, NOTCH1,
ADGRE5, FFAR2, LLGL1, ACIN1, RNF44, SLC44A2, MAPK7, TKT, ATXN7L3, CXCR5, FMNL1, FOXO4, KMT2D, CSF2RBP1, TNN, CLDN6, NCF1B, RASSF2, SPI1, ABHD12B, PLXNC1, BAX, ZBTB39, VDAC1P11, PAICS,
GCA, SBNO2, XRCC3, SIGLEC5, STAT5B, NTN3, ING1, TYK2, EPO, NCAPD2, AMER1, GMIP, ATF4P4, STRN4, GANAB, WIF1, TMEM154, TFE3, DDX17, DKK2, TCF7L1, CIC, ERF, HNRNPL, DENND3,
MEOX2, RASGRP4, KSR1, ARRB2, NCF1, EVI2B, TNXA, MYBL2, SPATA20P1, TENT5B, LFNG, RAB34, UPF1, CARS2, MAPK14, SLC12A9, SALL2, JARID2, EFEMP2, SART1, N4BP3, MAP2K2, U2AF2, MSH2, CMTM2
